Set: CDK13
Organism: Homo sapiens
Source: Harmonizome dataset MSigDB Cancer Gene Co-expression Modules
Set type: co-expressed gene
Association: gene-gene associations by co-expression of genes across collections of microarray samples
Measurement: gene expression by microarray or RNA-seq
cyclin-dependent kinase 13. The protein encoded by this gene is a member of the cyclin-dependent serine/threonine protein kinase family. Members of this family are well known for their essential roles as master switches in cell cycle control. The exact function of this protein has not yet been determined, but it may play a role in mRNA processing and may be involved in regulation of hematopoiesis. Alternatively spliced transcript variants have been described.[provided by RefSeq, Dec 2009] (NCBI Entrez Gene Database, 8621)
Link: http://www.broadinstitute.org/gsea/msigdb/cards/MORF_CDC2L5

Genes (140):
AFF2, AGPS, AMFR, AQP5, ARC, ATP6V0A2, ATP6V1B1, ATRX, B4GALT3, BAHD1, BCL2, BPHL, BRD1, BTD, CAMK2G, CDK13, CEP350, CHD3, CHD9, CLP1, CLPX, CNOT9, COLQ, CPSF4, CRYAA,
CSTF3, DAPK2, DDX11, DIMT1, DOK1, DPT, ECE2, EML3, ENTREP1, EP400, ERCC2, ESR1, EXTL3, FANCG, FDXR, FNTB, FRYL, GALNT2, GLE1, GPATCH8, GRIK5, GRIP2, GSK3B, HNRNPL, HTR4,
HTR7, IKBKE, IMPA1, INPP5E, IPCEF1, IRF2, ITIH4, JAK3, JRK, KANK2, KIAA0586, KLHL18, KRT33A, LEPROTL1, MC2R, MPP2, MR1, MSX1, MT4, MTX1, MYO9B, NEK9, NFRKB, NFYB, NKRF,
NR2C1, NRTN, NUMB, OSR1, PAFAH1B1, PAX8, PAX9, PAXIP1, PCBP3, PCF11, PCGF1, PEX6, PHF21A, PIAS2, PIGB, PIGF, PIGR, PIK3CB, PLEKHB1, PPP5C, PSMF1, RAP1A, RASSF1, RBBP8, RERE,
ROCK1, RPS6KB2, RUNX1, SCAMP1, SEC31A, SEZ6L, SFSWAP, SH2B1, SIK3, SLC12A4, SLC22A24, SLC24A1, SLC25A11, SLC2A1, SLC30A1, SLC30A3, SMC5, SPEF1, SPRN, SS18, SSTR5, TAF2, TAF5L, TBC1D22A, TBX5,
TLN2, TM4SF5, TMEM11, TMEM94, TP53BP1, TPR, TTC22, TTI1, TTLL5, UTRN, WDR62, ZDHHC18, ZKSCAN3, ZNF500, ZNF592
